GO term: sulfate assimilation
Species: Mus musculus
Database: Gene Ontology annotations
Description: The pathways by which inorganic sulfate is processed and incorporated into sulfated compounds.
Identifier: GO:0000103
Synonyms: sulphate assimilation
Parent terms: is a sulfur compound metabolic process
Aspect: biological process
Evidence codes: IBA biological aspect of ancestor; IDA direct assay; IEA electronic annotation; ISO sequence orthology; ISS sequence or structural similarity

Genes annotated directly (4):
- Papss1 (3'-phosphoadenosine 5'-phosphosulfate synthase 1): involved in, IEA; ISS; IBA; ISO
- Papss2 (3'-phosphoadenosine 5'-phosphosulfate synthase 2): acts upstream of or within, IDA PMID:10559207 | involved in, IEA; IBA; ISO
- Sult1d1 (sulfotransferase family 1D, member 1): acts upstream of or within, IDA PMID:9647753
- Sult2b1 (sulfotransferase family, cytosolic, 2B, member 1): acts upstream of or within, IDA PMID:9647753
